# Red blood cell (erythrocyte), Ectocervix

Organism: Homo sapiens
Source: CellMarker 2.0
Tissue: Ectocervix
Condition: normal

Marker genes (1):
- HBB (hemoglobin subunit beta): experiment (PMID 34156975)

Cell Ontology: CL:0000232
Papers: Distinct populations of antigen-specific tissue-resident CD8+ T cells in human cervix mucosa. JCI insight 2021 (PMID 34156975)
